# GDP phosphatase activity

Organism: Candida parapsilosis CDC317
Source: Gene Ontology annotations
Aspect: molecular function
Evidence codes: IEA electronic annotation

Catalysis of the reaction: GDP + H2O = GMP + phosphate.

Genes annotated directly (1):
- CPAR2_401910 (apyrase): enables, IEA

Identifier: GO:0004382
Synonyms: guanosine diphosphatase activity; guanosine-diphosphatase activity
Parent terms: is a nucleoside diphosphate phosphatase activity
